Organism: Gallus gallus
Source: Gene Ontology annotations
Aspect: molecular function
Evidence codes: IBA biological aspect of ancestor

Genes annotated directly (1):
- RTP2: enables, IBA

GO term: olfactory receptor binding
Binding to an olfactory receptor.
Identifier: GO:0031849
Parent terms: is a G protein-coupled receptor binding
